Transcription factor: ZNF718 (zinc finger protein 718)
Species: Homo sapiens
Database: ChEA3 tissue library, colon
Content: genes co-expressed with the factor in samples of this tissue

Co-expressed genes (300):
PDXDC2P, AC092835.2, MGAM2, CD99P1, NBPF5P, HMGN2P35, HCG22, CSPG4P5, DASS-23B5.1, TRGV1, GPR79P, ENPP7P4, RP11-84A14.6, RP11-885B4.2, SPDYE18, DEFB109B, RP3-511B24.5, RP11-403I13.4, AC130709.1, HMGN2P47, MOXD2P, RP11-481L19.3, ENPP7P7, DEFB131A, OR5BK1P,
ENPP7P3, PPP1R2P1, CTD-2207L17.1, RPL13P6, KIF28P, OR52H2P, GIMD1, RP11-157L3.6, CTC-295J13.3, ANTXRLP1, RP11-481L19.2, CTXN2, SPINK7, GLUD1P6, RP11-382B18.5, AC016582.2, RP11-15B24.3, ZNF839P1, RP11-403I13.9, RP11-262H14.11, TTC36, DEFB109D, RP13-210D15.4, CTD-2313N18.7, HMGN2P38,
RP11-303G3.6, BMS1P7, HSFY2, RP1-172N19.1, RBMY2EP, BP-2171C21.2, AC131097.4, RP3-465N24.5, CEACAM20, IFITM4P, AC007228.8, PTP4A1P6, AP005242.1, CLDN34, OR2A1, RP11-369J21.13, C5orf67, XX-FW81066F1.2, PGBD4P3, RP13-210D15.9, PDZK1P1, AC004381.8, ENPP7P2, FAM25BP, RPSAP41,
PARP4P3, SULT1A3, AC025263.3, RP11-433C9.3, RFPL1, ABCB1, RP11-204M4.2, RP11-343C2.7, MRPL35P3, BMS1P2, DEFB109A, PFN1P3, ERLEC1P1, AC144568.4, GRIFIN, RP11-553K23.2, PFN1P4, RP11-69H7.2, RP11-12A20.11, RP11-586K12.13, CR848007.2, FAM25G, RP11-98L12.2, RP11-1221G12.2, SERTM2,
RP11-440I14.4, RP11-119D9.4, ENPP7P1, RP11-266K4.1, CYP4A26P, ZNF883, AC090958.5, UBE2L2, PZP2P, CEP164P1, RP11-690I21.3, MED28P7, ZNF550, RP11-343C2.9, AC007283.4, BMS1P4, CCDC179, OR8T1P, RP11-404P21.9, RP11-141C7.5, OR5AH1P, RP11-508N22.9, ALG1L2, MRPS6P2, RP4-614O4.11,
AC005779.2, RP11-100G15.12, TDH, RP11-727A23.8, RP11-50E11.2, FAM238A, RP11-403P17.5, OR14A2, HMGB1P35, CTC-250P20.2, ST3GAL1P1, NUP210P3, PRSS51, OR7E13P, RP11-23J9.7, AP002884.2, ACOT6, AC009120.3, KCNK4, PFN1P10, AC018804.6, OR52V1P, PFN1P6, RBMY2TP, CLEC20A,
RP11-74M13.5, ETDB, GOLGA8M, RP11-402G3.5, CTD-2547E10.6, TMED11P, RP11-1223D19.1, PFN1P8, UBE2Q2P11, KRT73, RP11-340E6.1, STRIP1, RP11-113C12.4, BP-2189O9.2, AC010642.2, ZNF705A, RP11-206L10.8, AC073135.8, CICP6, RP11-214K3.25, FAM25A, MISFA, AC055876.1, CSPG4P13, ULK4P2,
AC114737.3, KRT89P, RP11-192I24.1, HMGN2P27, PPP1R2P2, RAB40AL, CPLX3, SCAMP1, GABARAPL3, BMS1P3, NIPA2P1, RP11-1396O13.1, SPTLC1P1, TRIM17, RP11-100G15.10, SMURF2P1, SLC25A24P1, RP11-1277A3.2, PGA5, RP11-23J9.6, NPM1P43, AC213203.1, RP11-474N8.9, RPS21P4, CALR4P,
ADAM20P1, UOX, SLC6A21P, GLUD1P2, RP5-937E21.8, RP11-330M2.4, ZNF512, SIGLEC22P, AC007875.2, CCDC192, RP11-741G21.1, YTHDF3, RP11-402G3.3, RNF126P1, UHRF2P1, CTD-2285G11.1, NUPR2, RP11-834C11.7, AC023908.1, RP11-353N4.5, HNRNPA1P62, TRIM26BP, RP13-33H18.1, NKX2-2, PLGLA,
RP11-248C1.3, CH17-478G19.2, VPS11, RP11-6B6.3, ANKRD18CP, GJA9, ATE1OSP, BMS1P1, GS1-124K5.8, RP4-533D7.3, RP11-64D22.5, SNX18P26, RP11-111F5.5, RP11-495P10.10, RP11-755J8.1, CASP8AP2, C3orf85, DLGAP2, ZFP92, R3HDML, ANOS2P, RP11-58C22.1, AC000095.12, MT1CP, AC010547.9,
KRTAP5-2, RP11-572F4.1, RP11-458D21.5, LGALS9DP, HCG27, ZCCHC18, RP1-302G2.5, RP4-777O23.3, CLVS2, RPL23AP34, IMPA1P1, GPR61, CCPG1, OR6E1P, RP11-231C14.6, RP11-505K9.4, COX7BP2, RP11-123K3.4, RP11-260N14.1, RP11-12A20.13, RAB28P5, TRAJ53, CTC-459F4.6, VENTXP6, LILRP2,
RP11-106M3.2, CDRT15, FAM27D1, LINC00674, NFATC3, FAM187B2P, RNY4P13, SEC16B, NUS1P2, RP11-424E7.6, PARGP1, FADS2B, LDC1P, FAM86HP, CCL27, RP11-346J10.2, RP5-875O13.6, AKR1C8, NPIPB1P, TEX21P, OR7E126P, RP11-848G14.2, RP11-141C7.2, MRPS31P5, AF011889.5
